methylenetetrahydrofolate dehydrogenase (NADP+) activity
Nakaseomyces glabratus CBS 138, Gene Ontology annotations

Catalysis of the reaction: (6R)-5,10-methylene-5,6,7,8-tetrahydrofolate + NADP+ = (6R)-5,10-methenyltetrahydrofolate + NADPH.

Identifier: GO:0004488
Parent terms: is a oxidoreductase activity, acting on the CH-NH group of donors, NAD or NADP as acceptor
Aspect: molecular function
Evidence codes: IEA electronic annotation

Genes annotated directly (1):
- MTD1 (methylenetetrahydrofolate dehydrogenase (NAD(+))): enables, IEA
